Disease: muscular dystrophy-dystroglycanopathy type B3
Species: Rattus norvegicus
Database: Alliance of Genome Resources disease annotations
Description: A muscular dystrophy-dystroglycanopathy type B that has material basis in homozygous or compound heterozygous mutation in the POMGNT1 gene on chromosome 1p34.1.
Identifier: DOID:0112378
Synonyms: congenital muscular dystrophy-dystroglycanopathy with impaired intellectual development, type B3; congenital muscular dystrophy, POMGNT1-related; MDDGB3; MUSCULAR DYSTROPHY-DYSTROGLYCANOPATHY (CONGENITAL WITH INTELLECTUAL DISABILITY), TYPE B3; Muscular Dystrophy-Dystroglycanopathy (congenital with mental retardation), Type B, 3
Parent terms: is a autosomal recessive disease; is a muscular dystrophy-dystroglycanopathy type B; is a intellectual disability
Evidence codes: IEA electronic annotation

Associated genes (1):
- Pomgnt1 (protein O-linked mannose N-acetylglucosaminyltransferase 1 (beta 1,2-)): implicated via orthology, IEA based on POMGNT1 (Hsa)
